Gene set: GOCC_ENDOPLASMIC_RETICULUM_PLASMA_MEMBRANE_CONTACT_SITE
Species: Homo sapiens
Database: MSigDB 2026.2.Hs, GO cellular component
Description: endoplasmic reticulum-plasma membrane contact site
Exact source: GO:0140268

Members (21):
BLTP1, BLTP2, C2CD2L, ESYT2, ESYT3, GRAMD1A, GRAMD1B, GRAMD1C, IQSEC1, LTAP1, OSBPL3, OSBPL5, OSBPL6, OSBPL8, PITPNC1, PITPNM1, PITPNM2, SACM1L, SARAF, STIMATE, VAPB
